chr11 60200538 60202327
Mus musculus, miEAA, miRBase Cluster precursor

microRNAs (2):
- mmu-mir-6922
- mmu-mir-6921
